# Hematopoietic K-562 BTO:0000664 12h P003686-1

Organism: Homo sapiens
Source: Enrichr library ProteomicsDB 2020
Set type: proteins with high abundance in a cell line or tissue by mass spectrometry
Resource: https://www.proteomicsdb.org/

Genes (187):
NAT14, OTUD5, GTSF1, SNRNP27, FAAP100, NTMT1, RPL10A, NUP205, RPS14, PRPF38A, DDX21, YTHDF2, FCER1G, CASZ1, RPS20, POLI, STMN2, RPL18, PPM1F, CRIPT, MANSC1, LYST, KDM6A, REST, LMTK2,
GTF2IRD1, C2orf72, SET, TRAM2, DNAJC6, EIF1AX, PRDX1, ADAT1, HMBS, PHF21A, TIMM13, MAGEB2, EVI5, SAMSN1, CDC45, AHDC1, FBXO11, TFPI, MANSC4, CBFA2T2, RPL7A, RPS3A, RPL27, FBXO9, NDUFB1,
TBX3, TUBAL3, HNRNPL, TRMT2A, HNRNPD, PLXNA2, MAP3K1, TMEM9, SNRNP35, NLRP2, RPS29, EXOSC3, OAT, SLC7A6OS, TRIM59, CRKL, PSMD11, SPTA1, AP2A2, YAF2, USP40, GNB1L, LUC7L2, LDB1, MAGEA1,
BAG2, CCT5, WNK4, RBMX, PTMA, CSNK2A1, LATS1, LARP6, RPS27, CLIC2, MAPK1, TFB2M, SENP6, PA2G4, RPL19, RBM8A, RANBP1, PSMB4, NACA, BLMH, PBX2, SBDS, TTC21B, DHDDS, CCT2,
ARHGAP39, MAP2K2, EIF2S1, HSP90AB1, TNRC6C, RPL24, EXOSC4, UBE2L3, CCT3, ABCF1, MAZ, SNAP29, NUP214, FBLL1, CCT7, ITGB8, DHX9, RRP36, AGTRAP, CDO1, EIF3I, SNRPD1, NOP58, ZBTB2, RNF25,
SRSF7, STARD13, UBR3, RPL27A, PHF12, PPIL2, BARD1, NSUN6, RNF138, VPS37C, CDC42EP1, RPS18, RPS9, CPAP, CSNK2B, TRERF1, AGO3, CCT8, SNRPD3, MRTO4, SNX14, CMBL, TBL2, LYRM7, MED15,
SFPQ, NUDC, TPCN1, BCOR, RPL18A, PIH1D1, RPS25, TTC4, IGF2BP1, NDEL1, H4C9, RTTN, DNAJC12, SIK2, IFRD1, EPB41, NAA10, UROD, C1orf122, MAPK15, UBAC1, WDR74, PPP3CC, CA8, TBC1D13,
SREBF2, SNRPB2, MAGEC1, PABPN1, SLC25A21, TNRC18, PRAME, GTF2H4, PKLR, RGL2, TRIM11, RPS21
